Phenotype: retinal photoreceptor layer
Species: Danio rerio
Database: ZFIN single-gene phenotypes, by affected structure or process
Description: The layer within the retina where the photoreceptor cell receptor segments reside. This layer is closest to the sclera.
Identifier: ZFA:0000143
Synonyms: retinal photoreceptor layers
Parent terms: is a anatomical entity; is a portion of tissue; part of retinal neural layer
Child terms with annotated genes: photoreceptor inner segment layer (12); photoreceptor outer segment layer (62); eye photoreceptor cell (171)
Aspect: zebrafish anatomy

Genes whose perturbation gives this phenotype (75):
- ahctf1 (AT-hook containing transcription factor 1): (decreased size) ahctf1<ti262c/ti262c> ZDB-PUB-090406-2; (disorganized) ahctf1<ti262c/ti262c> ZDB-PUB-081105-5
- alms1 (ALMS1 centrosome and basal body associated protein): (morphology) alms1<umd2/umd2> ZDB-PUB-190621-9
- alx1 (ALX homeobox 1): (disorganized) WT + MO1-alx1 ZDB-PUB-121019-16
- atoh7 (atonal bHLH transcription factor 7): (photoreceptor cell absent) atoh7<th241/th241> (TL) ZDB-PUB-080924-4
- atxn7 (ataxin 7): (disorganized) AB + MO2-atxn7 ZDB-PUB-121220-1
- bru: (structure) bru<m148/m148> (AB) ZDB-PUB-970210-22
- cacna2d4b (calcium voltage-gated channel auxiliary subunit alpha2delta 4b): (mislocalised) cacna2d4b<zh6/zh6> (TU) ZDB-PUB-191214-7
- cdipt (CDP-diacylglycerol--inositol 3-phosphatidyltransferase (phosphatidylinositol synthase)): (lacks all parts of type retinal cone cell) cdipt<hi559Tg/hi559Tg> ZDB-PUB-110706-10; (lacks all parts of type retinal rod cell) cdipt<hi559Tg/hi559Tg> ZDB-PUB-110706-10; (has fewer parts of type retinal rod cell) cdipt<hi559Tg/hi559Tg> ZDB-PUB-110706-10; 9 more
- cep290 (centrosomal protein 290): (lacks all parts of type photoreceptor cell photoreceptor outer segment) WT + MO1-cep290 ZDB-PUB-110629-12
- cerkl (CERK like autophagy regulator): (apoptotic process increased occurrence) cerkl<hzu3/hzu3> ZDB-PUB-170412-3; (has extra parts of type retinal photoreceptor layer vesicle) cerkl<hzu3/hzu3> ZDB-PUB-170412-3
- cfap20 (cilia and flagella associated protein 20): (decreased thickness) cfap20<ua5025/ua5025> (AB) ZDB-PUB-221105-1; (apoptotic process increased process quality) cfap20<ua5025/ua5025> (AB) ZDB-PUB-221105-1; (increased distribution) cfap20<ua5025/ua5025> (AB) ZDB-PUB-221105-1
- cfdp1 (chromatin remodeling protein CFDP1): (decreased amount) cfdp1<nub36/nub36> ZDB-PUB-210515-13; (decreased distribution) cfdp1<nub36/nub36> ZDB-PUB-210515-13
- chd7 (chromodomain helicase DNA binding protein 7): (has fewer parts of type retinal cone cell) chd7<hsi3/+> ZDB-PUB-221108-16; (aplastic) AB + MO1-chd7 ZDB-PUB-120301-9; (has fewer parts of type retinal cone cell) chd7<hsi3/hsi3> ZDB-PUB-221108-16
- chm (CHM Rab escort protein): (disorganized) chm<ru848/ru848> ZDB-PUB-070330-8
- clcc1 (chloride channel CLIC like 1): (structure) clcc1<nds201/nds201> ZDB-PUB-180830-9
- crb2b (crumbs cell polarity complex component 2b): (photoreceptor cell disorganized) crb2b<zju201/zju201> (AB/TU) ZDB-PUB-210328-2
- dctn1a (dynactin subunit 1a): (mislocalised) dctn1a<m632/m632> ZDB-PUB-010912-22; (absent) dctn1a<m632/m632> (AB) ZDB-PUB-970210-22; (morphology) dctn1a<m632/m632> ZDB-PUB-010912-22; 4 more
- dctn2 (dynactin subunit 2): (aplastic) dctn2<jj50/jj50> (AB) ZDB-PUB-090814-9
- dio3b (iodothyronine deiodinase 3b): (has fewer parts of type retinal photoreceptor layer green sensitive photoreceptor cell) WIK + MO1-dio3b ZDB-PUB-160124-2; (has fewer parts of type retinal photoreceptor layer blue sensitive photoreceptor cell) WIK + MO1-dio3b ZDB-PUB-160124-2; (has fewer parts of type retinal photoreceptor layer UV sensitive photoreceptor cell) WIK + MO1-dio3b ZDB-PUB-160124-2; 3 more
- dis: (structure) dis<m704/m704> (AB) ZDB-PUB-970210-22
- dync1h1 (dynein, cytoplasmic 1, heavy chain 1): (physical object quality) dync1h1<mw20/mw20> ZDB-PUB-100427-11
- dync1li1 (dynein, cytoplasmic 1, light intermediate chain 1): (apoptotic process increased process quality) dync1li1<he2/he2> (AB) ZDB-PUB-230123-3
- emc3 (ER membrane protein complex subunit 3): (decreased thickness) emc3<a1/a1> (AB) ZDB-PUB-050221-8
- exoc5 (exocyst complex component 5): (decreased thickness) exoc5<sa23168/sa23168> (AB/TU) ZDB-PUB-210603-10; (photoreceptor outer segment decreased length) exoc5<sa23168/sa23168> (AB/TU) ZDB-PUB-210603-10
- gdf6a (growth differentiation factor 6a): (lacks parts or has fewer parts of type retinal cone cell) gdf6a<s327/s327> ZDB-PUB-130124-9; (disorganized) gdf6a<s327/s327> ZDB-PUB-200422-127
- get1 (guided entry of tail-anchored proteins factor 1): (has fewer parts of type eye photoreceptor cell) get1<hi1482Tg/hi1482Tg> ZDB-PUB-151125-15; (quality) get1<hi1482Tg> ZDB-PUB-060503-2
- ift172 (intraflagellar transport 172): (quality) ift172<hi2211Tg> ZDB-PUB-060503-2
- ift38 (intraflagellar transport 38): (central region degenerate) cluap1<au5/au5> ZDB-PUB-140628-4
- ift54 (intraflagellar transport 54): (apoptotic) traf3ip1<m649/m649> (AB) ZDB-PUB-970210-22; (structure) traf3ip1<m649/m649> (AB) ZDB-PUB-970210-22
- ift57 (intraflagellar transport 57 homolog (Chlamydomonas)): (quality) ift57<hi3417Tg> ZDB-PUB-060503-2; (eye photoreceptor cell apoptotic) ift57<hi3417Tg/hi3417Tg> ZDB-PUB-080527-11
- ift80 (intraflagellar transport 80 homolog (Chlamydomonas)): (retinal cone cell disheveled) AB + MO1-ift80 ZDB-PUB-100309-25; (disorganized) AB + MO1-ift80 ZDB-PUB-100309-25
- ift88 (intraflagellar transport 88 homolog): (apoptotic process increased occurrence) ift88<tz288/tz288> ZDB-PUB-151021-1; (eye photoreceptor cell apoptotic) ift88<tz288/tz288> ZDB-PUB-080527-11
- kcnj13 (potassium inwardly rectifying channel subfamily J member 13): (structure) kcnj13<td15/td15> ZDB-PUB-190309-2
- kif17 (kinesin family member 17): (photoreceptor outer segment decreased amount) kif17<sa0119/sa0119> ZDB-PUB-170328-10; (photoreceptor outer segment decreased amount) kif17<mw405/mw405> ZDB-PUB-170328-10; (photoreceptor outer segment decreased amount) WT + MO1-kif17 ZDB-PUB-170328-10
- kif3b (kinesin family member 3B): (axoneme absent) kif3b<jj203/jj203> ZDB-PUB-120207-18
- kif7 (kinesin family member 7): (photoreceptor outer segment decreased amount) kif7<mw406/mw406> ZDB-PUB-170328-10
- krt: (structure) krt<m699/m699> (AB) ZDB-PUB-970210-22
- lamb1a (laminin subunit beta 1a): (decreased thickness) lamb1a<tg210/tg210> ZDB-PUB-070614-12
- lamc1 (laminin subunit gamma 1): (decreased thickness) lamc1<ti263a/ti263a> ZDB-PUB-070614-12
- lca5 (lebercilin LCA5): (morphology) lca5<zf3156/zf3156> ZDB-PUB-190729-7
- llgl2 (LLGL scribble cell polarity complex component 2): (morphology) llgl2<to6/to6> + MO1-llgl2 ZDB-PUB-190425-8; (morphology) llgl2<to6/+> + MO1-llgl2 ZDB-PUB-190425-8; (disorganized) llgl2<to6/to6> + MO1-llgl2 ZDB-PUB-190425-8
- med29 (mediator complex subunit 29): (quality) med29<hi428Tg> ZDB-PUB-060503-2
- miz: (morphology) miz<m293/m293> (AB) ZDB-PUB-970210-22
- mmachc (metabolism of cobalamin associated C): (decreased thickness) mmachc<hg12/hg12> (EKW) ZDB-PUB-200403-116
- mpc1 (mitochondrial pyruvate carrier 1): (decreased amount) TU + MO1-mpc1 ZDB-PUB-170412-6
- mre: (cell death increased occurrence) mre<a6> (AB) ZDB-PUB-970812-14
- mti: (degenerate) mti<s113/s113> ZDB-PUB-051207-7
- nie: (absent) nie<m743/m743> (AB) ZDB-PUB-970210-22
- nrf1 (nuclear respiratory factor 1): (lacks parts or has fewer parts of type photoreceptor cell) nrf1<hi399Tg> ZDB-PUB-990105-7; (decreased thickness) nrf1<hi399Tg> ZDB-PUB-990105-7; (quality) nrf1<hi399Tg> ZDB-PUB-060503-2
- nrl (neural retina leucine zipper): (cell population proliferation increased process quality) nrl<hzu16/hzu16> ZDB-PUB-220305-14; (increased distribution) nrl<hzu16/hzu16> ZDB-PUB-220305-14
- odc1 (ornithine decarboxylase 1): (quality) odc1<hi1841bTg> ZDB-PUB-060503-2
- park7 (parkinson protein 7): (organization quality) park7<ub2000/ub2000> ZDB-PUB-211230-3
- pde6c (phosphodiesterase 6C, cGMP-specific, cone, alpha prime): (morphology) pde6c<rw76a/rw76a> ZDB-PUB-081001-18
- pkt: (morphology) pkt<m288/m288> (AB) ZDB-PUB-970210-22
- plk4 (polo-like kinase 4 (Drosophila)): (cilium decreased amount) AB/TU + MO2-plk4 + MO3-plk4 ZDB-PUB-170214-276
- pomgnt1 (protein O-linked mannose N-acetylglucosaminyltransferase 1 (beta 1,2-)): (cilium spatial pattern) pomgnt1<zf3359/zf3359> ZDB-PUB-200510-13
- prom1b (prominin 1 b): (has fewer parts of type green sensitive photoreceptor cell) prom1b<hzu8/hzu8> ZDB-PUB-190801-20; (has fewer parts of type blue sensitive photoreceptor cell) prom1b<hzu8/hzu8> ZDB-PUB-190801-20; (has fewer parts of type UV sensitive photoreceptor cell) prom1b<hzu8/hzu8> ZDB-PUB-190801-20; 1 more
- rde: (cell death increased occurrence) rde<a5> (AB) ZDB-PUB-970812-14
- rp2 (RP2 activator of ARL3 GTPase): (decreased amount) rp2<hzu2/hzu2> ZDB-PUB-170218-8
- rpgrip1 (RPGR interacting protein 1): (has fewer parts of type retinal cone cell) rpgrip1<fh314/fh314> ZDB-PUB-171206-7; (has fewer parts of type retinal rod cell) rpgrip1<fh314/fh314> ZDB-PUB-171206-7; (decreased thickness) rpgrip1<fh314/fh314> ZDB-PUB-201015-20
- sart1 (spliceosome associated factor 1, recruiter of U4/U6.U5 tri-snRNP): (decreased amount) sart1<zf633/zf633> (TL) ZDB-PUB-201028-1
- sec13 (SEC13 homolog, nuclear pore and COPII coat complex component): (absent) WT + MO2-sec13 ZDB-PUB-130408-14
- sf3b4 (splicing factor 3b, subunit 4): (photoreceptor connecting cilium decreased amount) sf3b4<hi1159Tg/hi1159Tg> ZDB-PUB-230602-36
- si:ch211-185a18.2 (si:ch211-185a18.2): (has fewer parts of type eye photoreceptor cell photoreceptor outer segment) si:ch211-185a18.2<i264/i264> ZDB-PUB-180206-3; (has fewer parts of type eye photoreceptor cell photoreceptor outer segment) si:ch211-185a18.2<i263/i263> ZDB-PUB-180206-3; (has fewer parts of type eye photoreceptor cell photoreceptor outer segment) si:ch211-185a18.2<i262/i262> ZDB-PUB-180206-3
- sid: (structure) sid<m604/m604> (AB) ZDB-PUB-970210-22
- six7 (SIX homeobox 7): (decreased amount) six7<ja51/ja51> (EKW) ZDB-PUB-190216-4
- srrm3 (serine/arginine repetitive matrix 3): (apoptotic process increased occurrence) srrm3<crg3/crg3> ZDB-PUB-220722-6
- ssd: (degenerate) ssd<s386/s386> ZDB-PUB-051207-7
- stat3 (signal transducer and activator of transcription 3 (acute-phase response factor)): (retinal cone cell decreased amount) WT + MO3-stat3 ZDB-PUB-130118-6; (retinal cone cell decreased amount) nt11Tg + MO3-stat3 ZDB-PUB-130118-6
- stra6l (STRA6-like): (decreased thickness) stra6l<muz99/muz99>; ucd1Tg/+ ZDB-PUB-200506-1
- tbx2b (T-box transcription factor 2b): (disorganized) tbx2b<c144/c144>; kj9Tg; mi2007Tg ZDB-PUB-140321-53; (disorganized) tbx2b<c144/c144>; kj2Tg ZDB-PUB-140321-53
- terf2 (telomeric repeat binding factor 2): (decreased thickness) terfa<hi3678Tg/+> ZDB-PUB-080826-21
- tert (telomerase reverse transcriptase): (atrophied) tert<hu3430/hu3430> ZDB-PUB-130709-19; (disorganized) tert<hu3430/hu3430> ZDB-PUB-130709-19
- vos: (quality) vos<kc18> ZDB-PUB-060503-2
- wde: (cell death increased occurrence) wde<a7> (AB) ZDB-PUB-970812-14

Further genes annotated to more specific terms (154):
guca1c, aldh1a2, uhrf1, pitpnb, eml1, mcu, ift46, tubgcp4, pomt2, snx5, ush2a, panx1b, epb41l5, kif3cb, thrb, ptch2, tulp1b, nr2e3, serpine3, bbs1, b9d2, abhd12, wfs1a, znf644a, mir18b,
rab8a, dhdds, tgif1, cdk1, pard3ab, bbs9, prim1, gja9a, ehd3, bbs4, ehmt2, grna, dact2, tulp1a, znf408, poc1b, psmd2, eys, aipl2, rdh12, tyr, pitx2, insm1a, pca, foxq2,
cc2d2a, vps11, rpgrb, toporsa, mks1, bbs2, iqce, znf513a, irx1a, fad, sacs, rpgrip1l, hes4, yoi, ninl, cpt1aa, lim, uba2, unc119c, ift74, crb2a, pdx1, dnmt1, prkci, pdzd7a,
prickle1a, pcdh15b, atg7, tmem216, sgo1, vps39, id2a, neurod1, cactin, synj1, nsfa, ush1c, dre-mir-216a, rp1l1a, snrnp200, gatd3l, atp6v0d1, adipor1b, gjd2a, mir18c, mak, ube3d, crb1, ift56, ran,
mir18a, slc45a2, foxd1, tctn1, shha, ift70, panx1a, grk7a, cdh6, gucy2f, abcc4, cdhr1a, bbs5, ttll11, napbb, popdc1, armc9, vps16, atp6v0e1, banp, cplx4a, ctbp2a, ahi1, pde6a, ndrg1a,
poc5, chaf1b, cacna1fa, grk1b, mpv17, sigmar1, tmem67, tli, arl13b, gnl2, kif3a, dzank1, rer1, rab11fip4a, rho, atp6ap1b, prpf31, atp6v1e1b, atp6v0ca, irx7, slc7a14a, slbp, pomt1, mmp14a, pcare1,
egr1, rlbp1a, nek2, adgrv1
